Organism: Mus musculus
Source: Mouse Genome Informatics, Mammalian Phenotype annotations of single-gene genotypes

Genes whose perturbation gives this phenotype (3):
- Zfp423 (zinc finger protein 423): Zfp423<tm1Reed>/Zfp423<tm1Reed> PMID:17524391
- Erbb3 (erb-b2 receptor tyrosine kinase 3): Erbb3<tm1Gne>/Erbb3<tm1Gne> PMID:9362461
- Trp53 (transformation related protein 53): Trp53<tm1.1Manf>/Trp53<tm1.1Manf> PMID:24013501

Phenotype: absent cerebellum vermis
missing narrow middle zone between the two hemispheres of the cerebellum
Identifier: MP:0000865
Parent terms: is a abnormal cerebellum vermis morphology
